Drug targets in DrugBank (Homo sapiens), drug, status and target genes

Icariin (status not stated): PDE5A
OSI-461 (status not stated): PDE5A
PF-00489791 (status not stated): PDE5A
Udenafil (approved): PDE5A
Tadalafil (approved): PDE6G, PDE5A, PDE11A
Vardenafil (approved): PDE6H, PDE6G, PDE5A
3-(2,6-difluorophenyl)-2-(methylthio)quinazolin-4(3H)-one (experimental): PDE7A
Osoresnontrine (status not stated): PDE9A
PF-04447943 (status not stated): PDE9A
Tovinontrine (status not stated): PDE9A
2-[(Formyl-Hydroxy-Amino)-Methyl]-Heptanoic Acid [1-(2-Hydroxymethyl-Pyrrolidine-1-Carbonyl)-2-Methyl-Propyl]-Amide (experimental): PDF
5-(4-Methoxyphenoxy)-2,4-Quinazolinediamine (experimental): PDF, DHFR2
5-Chloryl-2,4,6-quinazolinetriamine (experimental): PDF, DHFR2
5-Phenylsulfanyl-2,4-Quinazolinediamine (experimental): PDF, DHFR2
5-[(4-Methylphenyl)Sulfanyl]-2,4-Quinazolinediamine (experimental): PDF, DHFR2
Aminopterin (withdrawn): PDF
Bb-3497 (experimental): PDF
Biopterin (experimental): PDF, PTS, SPR, DHFR
Brodimoprim-4,6-Dicarboxylate (experimental): PDF
Bromo-WR99210 (experimental): PDF
Chlorproguanil (status not stated): PDF
Cycloguanil (approved): PDF
Dihydrofolic Acid (experimental): PDF
Furo[2,3d]Pyrimidine Antifolate (experimental): PDF
Mercaptoethanol (experimental): PDF, FGF2, SERPINA1, GLO1, SCMH1, CDC25B, ALAD, CA2, LGALS1, PNPO
Metoprine (experimental): PDF, HNMT
Pralatrexate (approved): PDF, TYMS, FPGS, DHFR
Proguanil (approved): PDF, DHFR
Ruboxistaurin (status not stated): PDF, PRKCB
Sri-9439 (experimental): PDF, DHFR
Sri-9662 (experimental): PDF, DHFR
Trimetrexate (approved): PDF, DHFR
Pegpleranib (status not stated): PDGFB
CR002 (status not stated): PDGFD
Amcasertib (status not stated): PDGFRA
Olaratumab (approved): PDGFRA
Becaplermin (approved): PDGFRB, PDGFRA, A2M
PD-173952 (status not stated): PDGFRB, SRC, FGFR1, LCK, PDGFRA
PD173955 (experimental): PDGFRB, SRC, FGFR1, LCK, PDGFRA
4-[(3-CHLORO-4-{[(2R)-3,3,3-TRIFLUORO-2-HYDROXY-2-METHYLPROPANOYL]AMINO}PHENYL)SULFONYL]-N,N-DIMETHYLBENZAMIDE (experimental): PDK1
